Organism: Homo sapiens
Source: Harmonizome dataset Sanger Dependency Map Cancer Cell Line Proteomics
Set type: cell line
Association: gene-cell line associations by differential expression of genes across cell lines
Measurement: protein expression by mass spectrometry

Higher abundance (100):
- MYO3B (myosin IIIB)
- SDHB (succinate dehydrogenase complex iron sulfur subunit B)
- RHOT1 (ras homolog family member T1)
- CRLF3 (cytokine receptor like factor 3)
- CCSER2 (coiled-coil serine rich protein 2)
- PMPCA (peptidase, mitochondrial processing subunit alpha)
- TMEM87A (transmembrane protein 87A)
- LDLR (low density lipoprotein receptor)
- ARHGEF7 (Rho guanine nucleotide exchange factor 7)
- ARL1 (ARF like GTPase 1)
- ABCC6 (ATP binding cassette subfamily C member 6)
- MYO1B (myosin IB)
- GGACT (gamma-glutamylamine cyclotransferase)
- RAB11B (RAB11B, member RAS oncogene family)
- PDIA5 (protein disulfide isomerase family A member 5)
- MAP2K4 (mitogen-activated protein kinase kinase 4)
- MAFF (MAF bZIP transcription factor F)
- GOLGA2 (golgin A2)
- JUNB (JunB proto-oncogene, AP-1 transcription factor subunit)
- RAB5B (RAB5B, member RAS oncogene family)
- ERP44 (endoplasmic reticulum protein 44)
- AKAP8L (A-kinase anchoring protein 8 like)
- GOLGB1 (golgin B1)
- CARS2 (cysteinyl-tRNA synthetase 2, mitochondrial)
- PDP1 (pyruvate dehydrogenase phosphatase catalytic subunit 1)
- SLTM (SAFB like transcription modulator)
- BTAF1 (B-TFIID TATA-box binding protein associated factor 1)
- CSNK1A1 (casein kinase 1 alpha 1)
- GORASP2 (golgi reassembly stacking protein 2)
- SAR1B (secretion associated Ras related GTPase 1B)
- ACTR1B (actin related protein 1B)
- TECR (trans-2,3-enoyl-CoA reductase)
- KRT17 (keratin 17)
- OPA1 (OPA1 mitochondrial dynamin like GTPase)
- CDH3 (cadherin 3)
- ELAVL1 (ELAV like RNA binding protein 1)
- LAMB3 (laminin subunit beta 3)
- PDPR (pyruvate dehydrogenase phosphatase regulatory subunit)
- SRXN1 (sulfiredoxin 1)
- GCDH (glutaryl-CoA dehydrogenase)
- PLRG1 (pleiotropic regulator 1)
- RBM12B (RNA binding motif protein 12B)
- SYTL2 (synaptotagmin like 2)
- STK3 (serine/threonine kinase 3)
- OAT (ornithine aminotransferase)
- MTDH (metadherin)
- VWA8 (von Willebrand factor A domain containing 8)
- CFAP20 (cilia and flagella associated protein 20)
- TAMM41 (TAM41 mitochondrial translocator assembly and maintenance homolog)
- GOT2 (glutamic-oxaloacetic transaminase 2)
- KRT5 (keratin 5)
- CORO2A (coronin 2A)
- SUN2 (Sad1 and UNC84 domain containing 2)
- ECSIT (ECSIT signaling integrator)
- HP1BP3 (heterochromatin protein 1 binding protein 3)
- CHD1L (chromodomain helicase DNA binding protein 1 like)
- LAMC2 (laminin subunit gamma 2)
- MRPL51 (mitochondrial ribosomal protein L51)
- RAB1C (RAB1C, member RAS oncogene family (pseudogene))
- PC (pyruvate carboxylase)
- SMYD5 (SMYD family member 5)
- COA1 (cytochrome c oxidase assembly factor 1)
- ATP2A2 (ATPase sarcoplasmic/endoplasmic reticulum Ca2+ transporting 2)
- NDUFAF2 (NADH:ubiquinone oxidoreductase complex assembly factor 2)
- MGAT1 (alpha-1,3-mannosyl-glycoprotein 2-beta-N-acetylglucosaminyltransferase)
- MPST (mercaptopyruvate sulfurtransferase)
- WDR5 (WD repeat domain 5)
- DERL1 (derlin 1)
- SLC25A4 (solute carrier family 25 member 4)
- STX6 (syntaxin 6)
- FGFR1OP2 (FGFR1 oncogene partner 2)
- DNMT3B (DNA methyltransferase 3 beta)
- PEX14 (peroxisomal biogenesis factor 14)
- SEC63 (SEC63 protein translocation regulator)
- RBM19 (RNA binding motif protein 19)
- FLOT2 (flotillin 2)
- CHCHD6 (coiled-coil-helix-coiled-coil-helix domain containing 6)
- PTGR3 (prostaglandin reductase 3)
- RAB14 (RAB14, member RAS oncogene family)
- TOMM20 (translocase of outer mitochondrial membrane 20)
- RAB1B (RAB1B, member RAS oncogene family)
- PISD (phosphatidylserine decarboxylase)
- ATAD1 (ATPase family AAA domain containing 1)
- STX10 (syntaxin 10)
- MFN2 (mitofusin 2)
- CD79B (CD79b molecule)
- QSOX2 (quiescin sulfhydryl oxidase 2)
- TIMM44 (translocase of inner mitochondrial membrane 44)
- PNPLA6 (patatin like domain 6, lysophospholipase)
- HAUS3 (HAUS augmin like complex subunit 3)
- RAB15 (RAB15, member RAS oncogene family)
- KRT14 (keratin 14)
- TFB1M (transcription factor B1, mitochondrial)
- SON (SON DNA and RNA binding protein)
- PHF10 (PHD finger protein 10)
- PIP4P1 (phosphatidylinositol-4,5-bisphosphate 4-phosphatase 1)
- TAF10 (TATA-box binding protein associated factor 10)
- GOLGA4 (golgin A4)
- PTBP3 (polypyrimidine tract binding protein 3)
- CSNK1E (casein kinase 1 epsilon)

Lower abundance (97):
GINS3, NGLY1, TSSC4, SLBP, MNAT1, SH2D4A, ISLR2, MED18, GLMN, SRA1, CDC34, CREBZF, BRCC3, FUS, SCLY, MAP1S, ABL2, UBR7, NUDT9, LETM1, KHSRP, ZNF24, ROCK2, SARDH, AGPAT5,
QSOX1, PGP, MBP, MCRIP2, STARD7, AK6, NDFIP2, UBE3A, NIBAN2, ZFTRAF1, MCM10, RBSN, PPP2R5C, CYBA, NSMCE4A, ACAA2, PDCD2L, EIF1AX, CADM1, SUZ12, CHTF18, SAFB2, OVCA2, COMMD9, GGA2,
LRCH1, OSGEP, TIA1, FUCA1, BCAT1, ZFAND6, CDH2, COMMD3, HK2, DECR2, SETD7, SUPT7L, RNF32, NUBP2, PHLDA1, ADGRF1, MPG, FNBP1, PUS7, PLCG1, PFAS, VIP, VRK3, THOP1, GALNS,
GSTM2, OBSL1, AACS, PPM1B, COG7, FRA1D, MYL6B, HPF1, TACC2, IRS2, INVS, TRIM24, TXLNG, GPX7, EIF2AK4, LTV1, IRF2BP1, SERF2, TBCC, PDE12, RNF181, EPS15

Set: DJM-1
cell line derived from Other Solid Cancers Tumour (Cell Model Passports, SIDM00281)
Link: https://cellmodelpassports.sanger.ac.uk/passports/SIDM00281
